Phenotype: abnormal mastication
Species: Mus musculus
Database: Mouse Genome Informatics, Mammalian Phenotype annotations of single-gene genotypes
Description: any anomaly in the process of biting and mashing food with the teeth prior to swallowing
Identifier: MP:0008819
Synonyms: abnormal chewing
Parent terms: is a abnormal eating behavior

Genes whose perturbation gives this phenotype (1):
- Gtf2ird1 (general transcription factor II I repeat domain-containing 1): Gtf2ird1<Tg(Alb1-Myc)166.8Sst>/Gtf2ird1<Tg(Alb1-Myc)166.8Sst> PMID:16293761
